Gene set: regulation of transport
Species: Homo sapiens
Database: Harmonizome dataset GO Biological Process Annotations 2015
Description: Any process that modulates the frequency, rate or extent of the directed movement of substances (such as macromolecules, small molecules, ions) into, out of or within a cell, or between cells, by means of some agent such as a transporter or pore. (Gene Ontology, GO_0051049)
Link: http://amigo.geneontology.org/amigo/term/GO:0051049
Set type: biological process

Genes (1476):
RAB5A, RANGAP1, HADH, FZD7, ADIPOR2, MET, HSP90AB1, GHRHR, ZNF205, HCRT, CHD7, LAMTOR1, KCNIP2, SERPINE1, MCHR1, IL26, CRHBP, KCNAB3, IL13, PRKAR1B, SFN, SDCBP, DACT1, RAB11FIP1, TRPC6,
FES, SMO, UCP2, TNFRSF14, CHRNA6, PPP3R1, KCNJ4, IFNAR1, APOD, KCNC2, PRELID1, TC2N, ADD1, E2F1, SNX6, UCN3, CREBL2, VAMP4, NUP155, PTGER4, NUP153, STXBP4, NODAL, RASEF, SYT10,
STX18, ANO9, BMP6, SLC30A5, GAS1, AKAP5, KCNQ5, UTS2R, ATF4, PCSK1, INHBA, P2RX3, TUB, GLRA1, SCAMP5, NLRP10, SMAD3, SYT3, ARL6IP5, UCN, SETD2, PPP1R12A, PLB1, AXIN2, CEMIP,
SIDT2, PICALM, FZD1, AKAP6, CRISP1, KCNIP1, SNAP25, NPPB, STOM, UNC13D, TSC2, MAPK14, CACNG6, ANXA4, SYT12, KCNE2, CDH1, NUP37, ANK3, KCNJ8, MZB1, P3H1, ADRB1, MAPK3, CACNB1,
IL1RAPL1, PRKAR2A, RUFY1, VPS35, ALOX15, DTNBP1, ADAM8, LYPLA1, PIK3R1, STX1B, RAB20, GLI3, ZPR1, LMBRD1, KCNA10, CASQ2, SYT5, EHD1, PAX6, CASP1, KCNH8, CD74, SEH1L, MAPK8, IL6,
SLC6A1, DIAPH1, SYT2, GDI1, PPARD, AP1G1, KCNG1, MIF, WNT3A, IL1B, SCN9A, LCP1, SMAD4, RAB8B, ATP6AP1, FKBP1B, TLR1, SCN3A, CYBB, APPL1, APOC2, ACVR1C, INHA, CAMK2A, NPHS1,
CD276, CXCL9, CACNA2D2, NUP210, INSR, RBPMS, IRS2, PTPN3, EDNRB, PAX8, REEP2, SPHK1, CAMK2B, ALOX15B, KCNA3, CPLX4, CYP4A11, WWTR1, CAPN3, DNAJC6, SEC11C, BET1L, ICAM1, TSPO, RAB17,
NLRP1, SLC25A5, NOS2, C3, VIP, AGT, RASL10B, THRA, JPH1, CLTCL1, SYT4, BAD, NUP35, CDH13, BARD1, KNG1, GLRX, RAB27B, TRIM9, CACNG2, ATP4A, P2RX5, AACS, WWC1, GAS6,
PIK3C3, SNAP91, GRK2, PRKD1, IL4R, PTCH1, ITLN1, KCNJ11, TWIST1, CTTNBP2NL, CNIH3, BDKRB1, STAM, MXI1, CRY2, FXYD1, NOD2, GIPR, RAP1B, TCF7L2, NLRP6, TONSL, NUP160, IL12B, DLG1,
CPLX1, RIGI, CLIC3, FFAR3, SLC16A1, ABCA1, CCL19, RAB3GAP1, NUP85, TLR3, RHBDF2, MED1, SFRP1, PER2, STIM1, AHCYL1, VTN, MTMR2, CHRNB2, KCND2, RBP4, TMEM37, FOXF1, ATP1B1, KCNH6,
LEP, CATSPER1, PTEN, ABCG5, GRB10, EDAR, ACSL3, GSK3A, HGS, NAPA, ABCA12, PACSIN1, CD63, SLC25A6, KCNRG, CLEC4E, SLC51B, SLC11A1, HRH3, AHSG, DOC2A, SYTL4, BCR, HNRNPK, TNFSF14,
USP17L2, NR0B2, PDE3B, NRG1, CRACR2B, EGF, RAB3B, CASP5, CNIH2, ROS1, FCRL5, CPB2, TNNC1, SHANK3, CASQ1, KCNK16, SCIN, KCNN2, TNF, GDF9, SUFU, COMT, HNF4A, CRHR1, AZIN1,
BMF, CDK5, CACNA1A, BRAF, ERP29, S100A8, KCND1, CAPN10, IFNG, PKD1, CACNA2D3, ATP5IF1, RALB, TFDP1, RACK1, IFI27, GJA5, ATP1B3, KCNK3, KCNH2, LILRB1, POFUT2, PDCD6IP, TACR2, KANK1,
STX1A, IL5, HCN4, SLC26A6, TLR10, FXYD7, LGR4, P2RX7, WFS1, ARG1, CYP4F2, NLRP3, APOA2, KCNMB4, RARRES2, RAB27A, FERRY3, LMAN2, ATP1B2, SAR1A, DYNLL2, KCNJ9, ACSL6, OAZ2, HTR2B,
PDE2A, RAB8A, HDAC3, TLR6, YWHAQ, CACNA1D, NUP214, ARFIP1, KCNE3, WWP2, CACNB4, CHRNB4, POM121, NUP42, KCNF1, TTYH1, OXSR1, FHL1, PPP3CC, GHRH, PLCG2, CNR1, CLCN3, CDK5R1, KCNG4,
ADAM9, AHI1, C1QTNF2, PINK1, SNX4, KCNK10, CACNA1C, YWHAE, TCAF1, ADCYAP1, F2R, IGF1, CNN2, APOE, PYCARD, KCNJ1, RSPO1, HOMER1, KCNK17, STXBP2, RAB37, BCL2, CAMK2G, STIM2, GLP1R,
VPS4B, NUP188, SYT11, SYT9, DYNLL1, PDGFB, OXCT1, CCL2, HBP1, RHOQ, LACRT, CHRNA4, PCNT, CPLX2, CSF1R, CCDC22, CDK5R2, CLIC5, CADM1, CSF3, LIF, SYT17, SPINK1, TBC1D4, CABP1,
CARTPT, KCNH4, BLK, OR51E2, CHRM1, SCN2A, TPR, TRIAP1, SIRT4, JPH2, STXBP3, CFTR, TLR2, BAMBI, GNAI2, ARF6, CXCL10, AKT2, PCK2, DOC2B, SSTR3, CHMP6, APOA1, RAB11B, NUP98,
STXBP6, HCAR2, TOR1A, C5, RAB3D, CCKAR, ZP2, GCC2, ABCA7, NOS1AP, FGF12, RPH3A, KCNJ15, RUBCN, EFNA5, HVCN1, RABGEF1, FXYD3, LRRTM1, ITGB1BP1, ACAA2, FOXP3, RIPK1, BTBD9, FBXW11,
ADORA2B, MUL1, ADRA2C, ATXN2, AKT1, ATP8A1, GSK3B, CYLD, PKP2, GREM1, TCAF2, PACSIN2, KCNQ3, KCNA2, RAB40AL, CTSS, HCN1, OPRK1, FGA, SOX11, PPP3CB, SLC8A1, ADORA3, DNAJC13, CNKSR3,
ITGB1, PTGS2, TAC4, BMP4, THY1, PFKL, ITPR3, PPIA, FLNA, TEK, SNAPIN, SCN8A, P2RY1, ISL1, CAV3, SNAI2, CALY, HTR2C, SLC30A8, XPO1, PDGFRB, HRC, SGK1, FXYD2, EPHA5,
KCNK15, HTR1B, NEFH, SNX12, ITGA2, GLUL, KCNMA1, REEP6, SCYL2, SLC31A2, BANK1, ABCG8, IL2, PIM3, PDX1, SRI, VEGFC, BEST3, RAB25, RAB40A, ANP32B, MYBPC3, IER3, XPO4, CD36,
AQP2, CLOCK, DRD2, IL33R, CACNA1G, THOC5, EPO, NKX2-5, PER1, TMEM102, GRIN1, TNFSF4, MARCKS, CACNA1B, OGA, NOS1, EHD4, PFKM, PTH, CLIC1, UBR5, NPY2R, PFN2, FXYD4, BMP7,
RAPGEF4, SYN1, APC2, SDC1, SCN10A, AVPR1A, SNX17, P2RY2, IKBKB, EDN1, SPCS1, VAMP3, CAMK2D, ABCG1, MVB12A, SPCS2, CTNNB1, GAL, CLIC2, CD300A, PICK1, KCNB1, RAB11A, PRKAR2B, FFAR4,
HMGB1, TRAT1, AIM2, PTK2B, MYLK2, NUP93, ADRB2, NSF, DPYSL2, CACNA1S, SLC35F6, GPR68, SFTPD, HTT, TBC1D5, WNK2, CHIA, FOXA2, ERBB3, SFRP5, LATS1, NEDD4, NUP58, KMT2A, PAEP,
OAZ3, PIK3CB, CDC42, CCL21, STXBP5L, ABCC8, HCN2, G3BP2, MDFI, PRKCE, PPARG, ZP3, WNK4, FGF14, NTF3, KRT20, TNFRSF9, NUP107, AGTR2, CD34, RAB3C, DPP6, KCNS2, VPS4A, KCNK7,
PTX3, SH3GL2, TGFBR1, SNX33, KCNJ12, MLC1, RIMS1, NPFF, CORIN, NUP62, DISP3, C2CD4A, YWHAB, SERPINE2, UCN2, CHMP2A, MAPK1, GLMN, CALR, CYBA, NLGN1, SEMG1, IL36RN, S100A9, NOTCH1,
SCN4B, PANX1, RIMS2, LRP1, VPS28, PACSIN3, CA2, ICE1, SMAP1, KCNE5, LRRK2, SCARB1, COMMD1, PARK7, SLC2A1, BIN1, UNC13B, GNAO1, SCN11A, CREB1, KHDRBS1, RAB5C, STING1, RAP1A, YRDC,
NKX6-1, RAB9A, TPCN1, PFKFB2, FIS1, TNFRSF21, PDPK1, REST, HAX1, TMF1, DAB2IP, SERP1, OSTN, KCNJ14, TGFB1, REEP1, KCNC3, TXN, NTRK2, ATAD1, PTPN6, KCNK13, KCNG3, KCNAB1, PIK3C2A,
SYK, FCN1, SERPINA10, SNCA, MYO1C, VTCN1, ZNF384, PHPT1, KCNH3, ACHE, GNAQ, PRKN, C2, GSTO1, SYT8, ENSA, MYRIP, MERTK, MIEF1, MAVS, TSG101, DRD3, DRD1, LDLRAP1, ILDR1,
CLTRN, SNCAIP, GCKR, GSTM2, HK2, SYT1, PPM1B, SDC4, PDE8B, OXTR, UACA, RSAD2, GFAP, PARP1, TNFSF11, DAB2, UBASH3B, CXCL11, MPV17L, MINK1, NGFR, VAMP8, SEPTIN5, ZP4, S100A1,
KCNQ4, IL1RN, TRPV6, SCP2, LAMP1, TACC3, KCNN4, NGF, GRIK5, PLA2G1B, AVPR2, PIK3R2, CATSPER4, NPSR1, DDI2, GRIK1, NUP133, SLC34A1, RAB12, PON1, CASK, TFF2, NETO2, TRIM28, NMB,
CAV1, TGFB3, PXK, TSPAN1, CD58, YIPF5, PRDX1, ADA, TACR1, BMP8A, FGF21, KCNE4, SLAMF1, CATSPER3, CD274, RAB40B, P2RX4, PKD2, YWHAG, ADIPOQ, GDNF, ZFYVE16, SOX4, RYR2, RETN,
XBP1, BAK1, RAB7A, PBLD, SEC24A, APOC1, AHNAK, PRTN3, LGI3, SREBF2, TRIB3, HLA-E, AAAS, IL10, ALOX12B, CRTAM, HIP1, CACNG5, NOS3, GATA2, MAPK8IP2, SORBS1, RANBP2, SPACA3, ITPR2,
GOLPH3L, PARL, PDZK1, SCN5A, P2RX2, PROM2, ABL1, PRKCB, PTPN14, MBL2, KCNIP4, MYO6, MAPK7, CDKN1A, BEST1, PDE4D, SGIP1, SPINK13, SLC25A27, KCNJ10, NDUFAF2, NRP1, CAB39, FCER1A, SYT14,
TARDBP, TRAF2, CIB1, KCNH1, PARP10, TESC, DACT3, EDN3, B4GALT1, TRDN, TGFB2, SPCS3, SCN2B, KCNA1, KCNA6, LYN, OXT, DKK1, SLC30A1, GPD1L, CEP131, C2CD4B, PRKACG, P2RX1, WNK3,
CPLANE2, HOMER3, WNT5A, CACNA1E, KCNK2, SLC1A2, UHMK1, TNFRSF1A, CNTN1, RFX6, RAB29, PKIG, P2RY12, CHRM3, KCNK12, RAB21, FER, KCNK6, GPER1, IRF3, TPCN2, GSG1L, GPAM, GPC3, CARD8,
FGR, CXCL12, PRKAR1A, DNAJC27, CSK, ATP1A2, CACNG8, MTCL1, VPS37B, DPP10, CD38, DMTN, BCL2L11, GAPVD1, SYTL1, CDC50B, DOCK2, C4BPB, MTOR, PTPN11, DNAJA1, PSMD9, PRKCD, PRKACA, HOMER2,
RIMS4, MTNR1B, NMU, RASGRF1, NLRP12, ASPSCR1, PRKCI, CNST, CACNB3, GRM7, TNFSF15, SLC25A4, BRSK2, XCL1, CEP290, IL33, ITGAV, THBS1, HMOX1, SFRP2, GPM6B, GNB5, SRGN, CD47, RPH3AL,
F2, KCNB2, CD40, RPS6KB1, MAOB, ABR, ASIC2, TRPC1, ARF1, FGG, JAK2, NALCN, FXYD5, NR1D1, SP100, MCU, ACTN2, KCNS3, PRKACB, CHP2, LPAR3, NCKAP1L, WASL, PPARA, LIPG,
UVRAG, GCK, KCNA7, IL4, CBLL1, PCSK9, SCN3B, SLC30A3, BAX, HAP1, ZIC1, F2RL1, PPT1, PKIA, HTR2A, RAB11FIP5, UQCC2, CACNG1, ANK2, RELN, PTPN23, PCLO, PKDCC, FGF23, TRIM15,
KCNA5, NUP50, SCN7A, KCNH5, SYNJ1, RAB10, F2RL3, AP2S1, C2CD5, STC2, JPH3, APOC3, NOX5, EHD2, JUP, DAPK1, UNC13A, NEDD4L, SCN1B, STC1, NEUROD1, TRPM5, UNC119, MYO18A, KCNC4,
SLN, CRH, BPIFA1, NCBP2, C2CD2L, RUNX1, SERGEF, SORL1, AQP1, INSIG1, GHRL, STON2, CACNA1F, MIEF2, C1QTNF3, MDM2, IL1A, MAPT, CALHM1, PLTP, GCG, KCNV1, NUDT4, KCNJ2, PLCB1,
SLC8B1, KCNJ13, CIDEA, TULP1, SUPT6H, SREBF1, DYRK2, ERBB4, HMGCR, OSM, FCER1G, SNTA1, RBM22, SEC16B, FNDC1, RNF139, SNX3, MAGI2, FKBP1A, MYO5A, PPID, KCNJ3, YWHAZ, CD2, ORAI1,
IQGAP1, SNF8, KCNK4, MIB1, NOX1, CATSPER2, JSRP1, CAMK1, ANKFY1, TRIM16, CHRNA3, ANG, IL11, GRIN3B, FGF10, SEMA5A, OGG1, RAC1, GOLPH3, NDEL1, VPS16, ADRA2A, OLFM4, CORO1A, SCFD1,
SHANK1, PPP3CA, NUP205, TNFRSF4, CHERP, CA7, APOA5, KCNQ2, KCNS1, KCNC1, ANKRD27, SEC11A, CAMK4, ATP8A2, TRAF6, RAB33B, FAM89B, HTR6, NUP43, PRKAG2, NUP54, RCVRN, C1QTNF1, CACNA2D1, CHGA,
PLA2G10, SYT6, CD14, ARPP19, CLIP3, CAMK1D, RANGRF, NCS1, INS, KCNV2, ANKRD1, MBTPS1, RAPGEF3, GIP, ITGB3, NLGN2, ARRB2, OPRD1, PPIF, KISS1R, RAE1, GLUD1, POMC, SYNJ2BP, VPS18,
NPR1, FFAR2, RGCC, SELE, CRYAB, EDNRA, DLG4, RNF207, RAB5B, NCOR1, PSMD10, C5AR2, TNFRSF11A, PLN, G6PC2, SLC18A2, NPY5R, HYAL2, NR1H3, PRKAA1, MAP2K2, ITPR1, ADORA1, B3GAT3, PYDC1,
TLR8, CCL3, OPHN1, NR1H2, CLIC4, KCNU1, SYT16, CDK1, PMAIP1, PRKCZ, VPS41, TLR4, KCNH7, ADCYAP1R1, LGALS3, FGB, KCNK5, AVP, LITAF, NMT1, RHOA, SYNGR3, GJA1, BID, CASP8,
DMAP1, RAB11FIP3, ATP2B4, SCN4A, SRC, PRSS8, NKX3-1, IL18, NHERF1, CLIC6, HCN3, NDFIP1, NFKBIE, TBC1D10C, SLC2A2, ECT2, TLR7, SFRP4, INPP5K, USE1, FGF19, HIF1A, CCR2, MX2, CCR7,
RAB4A, VAMP2, DHRS7C, SEPTIN2, RAB15, KCNJ16, RTN2, SYBU, DMD, NLRP2, AXL, RINT1, CPT1A, CETP, GALR2, PLA2G6, ATP1A1, CPLX3, CCL5, FFAR1, TRIM27, RIMS3, ATP2B2, IRS1, GPLD1,
CD40LG, CHP1, ABL2, BICD1, CSN2, TBC1D20, IWS1, LRSAM1, KCNK9, NUP88, MS4A2, CRY1, YWHAH, ERFE, DNM1L, ACTN4, UTS2, GRM6, ENPP1, CLEC5A, BST2, PDCD5, STXBP1, KCNJ5, DRD4,
CACNA1H, BCL3, CACNG7, TRPC3, CRBN, BMAL1, LRRC32, MEF2C, RAB23, CADPS2, MYLK, PLK3, CRACR2A, PPM1A, TRH, STXBP5, PLA2R1, GAB2, KCNK1, INHBB, SIRT1, NFKBIL1, ADRA2B, STK39, SSTR5,
CD27, PPARGC1A, KCNAB2, SEC24B, ABCA2, PRKCA, MAP1B, EMD, IPO5, ZC3H3, AAK1, PLCG1, VAMP7, IL23A, EDA, SYTL5, PCM1, OPRM1, MMP9, CACNA1I, CACNA2D4, BCAS3, ANXA1, NPVF, RHBDD3,
CACNG3, TRIP6, CBL, CRP, PASK, RAB3A, AGTR1, MAP2K6, PRNP, UTRN, NLGN3, SCN1A, GOPC, MFGE8, BMPR1A, PEA15, MAPK9, BTN2A2, AXIN1, NFKB1, LYPLAL1, ANXA2, CLEC6A, CDC50A, HCK,
DNAJC1, TFAP2B, LRAT, ANGPT1, CACNB2, SNCG, GH1, PDE4B, INPP4B, KCNE1, STX4, NF1, KCNG2, DPH3, LRRTM2, TLR5, TLR9, RBM4, SELENOS, TRPV3, PID1, GZMB, CD19, ASPNAT, RFX3,
NPPA, GALR1, HTR1A, SPX, TNK2, FAM3D, PML, KIF5B, AZU1, SAA1, GATA3, CACNG4, KCND3, SYT13, KCNA4, CDH3, ATG5, SPTBN4, C4BPA, TENM1, VEGFA, IFNA2, NDFIP2, SH3TC2, CARMIL2,
PTPN1, C1QTNF12, RASGRF2, SHH, MAP2K1, KCNIP3, FOXP1, CLEC9A, SYT7, NFKBIA, KCNJ6, RAB4B, PKDREJ, SCG5, RHBDF1, SGK2, ARRB1, RALA, EGFR, IL18R1, GHSR, CCR1, AKAP9, SARAF, FAF1,
KCNQ1, SYTL3, CDK16, OAZ1, REPIN1, KEL, TP53, SYTL2, TRPV2, MDFIC, SLC9A1, JPH4, TAC1, RAB26, RAB40C, RBCK1, AZIN2, SSC5D, NRXN1, USP6, RAB2B, MFF, MIDN, LRP5, ATG7,
KPNA1
